# Holosystolic murmur

Organism: Homo sapiens
Source: Human Phenotype Ontology gene annotations

A heart murmur that occurs during the entire systolic phase from S1 to S2.

Genes with this phenotype in their diseases (1):
- MYH7 (myosin heavy chain 7): Ebstein malformation of the tricuspid valve (ORPHA:1880, frequent)

Identifier: HP:0031667
Parent terms: is a Systolic heart murmur
